Gene set: cytokine activity
Species: Homo sapiens
Database: Harmonizome dataset GO Molecular Function Annotations 2025
Description: Functions to control the survival, growth, differentiation and effector function of tissues and cells. (Gene Ontology, GO_0005125)
Link: http://amigo.geneontology.org/amigo/term/GO:0005125
Set type: molecular function
Association: gene-molecular function associations from curated gene annotations
Measurement: association by literature curation

Genes (187):
ADIPOQ, AIMP1, ALKAL1, ALKAL2, BMP10, BMP15, BMP2, BMP3, BMP4, BMP5, BMP6, BMP7, BMP8A, BMP8B, C5, CCL1, CCL11, CCL13, CCL14, CCL15, CCL16, CCL18, CCL19, CCL2, CCL21,
CCL22, CCL23, CCL24, CCL25, CCL26, CCL27, CCL28, CCL3, CCL3L1, CCL4, CCL4L1, CCL5, CCL7, CCL8, CCM2, CD40LG, CERS1, CKLF, CLCF1, CNTF, CRLF1, CSF1, CSF2, CSF3, CTF1,
CX3CL1, CXCL10, CXCL11, CXCL12, CXCL13, CXCL16, CXCL3, CXCL5, CXCL6, CXCL8, CXCL9, EDA, EDN1, EPX, FAM3B, FAM3C, FAM3D, FASLG, FGF13, GDF10, GDF11, GDF15, GDF2, GDF3, GDF5,
GDF6, GDF7, GDF9, GH1, GPR15LG, HMGB1, IFNA1, IFNA10, IFNA14, IFNA16, IFNA17, IFNA2, IFNA21, IFNA4, IFNA5, IFNA6, IFNA7, IFNA8, IFNB1, IFNE, IFNG, IFNK, IFNL4, IFNW1, IL10,
IL11, IL12A, IL12B, IL13, IL15, IL16, IL17D, IL17F, IL18, IL19, IL1A, IL1B, IL2, IL20, IL22, IL24, IL26, IL3, IL31, IL33, IL36A, IL36B, IL36G, IL37, IL38,
IL4, IL5, IL6, IL7, IL9, INHA, INHBA, INHBB, INHBC, INHBE, KITLG, LEFTY1, LEFTY2, LIF, LTA, LTB, MSTN, NDP, NODAL, NRG1, PF4, PF4V1, PPBP, S100A9, SCG2,
SCGB3A1, SLURP1, TGFB1, TGFB2, TGFB3, THPO, TIMP1, TNF, TNFRSF11B, TNFSF10, TNFSF11, TNFSF12, TNFSF14, TNFSF15, TSLP, VEGFA, WNT1, WNT10A, WNT10B, WNT11, WNT16, WNT2, WNT2B, WNT3, WNT3A,
WNT4, WNT5A, WNT5B, WNT6, WNT7A, WNT7B, WNT8A, WNT8B, WNT9A, WNT9B, XCL1, XCL2
